Organism: Homo sapiens
Source: Human Phenotype Ontology gene annotations

Genes with this phenotype in their diseases (1):
- IL21 (interleukin 21): IL21-related infantile inflammatory bowel disease (OMIM:615767, 1/1)

Phenotype: Mucoid diarrhea
Passage of an increased number of stools containing mucus, a thick fluid substance secreted by mucous membranes.
Identifier: HP:0033343
Synonyms: Mucous diarrhea; Mucous diarrhoea
Parent terms: is a Diarrhea
